GO term: positive regulation of protein localization to mitochondrion
Organism: Mus musculus
Source: Gene Ontology annotations
Aspect: biological process
Evidence codes: IBA biological aspect of ancestor; IEA electronic annotation; IMP mutant phenotype; ISO sequence orthology
Any process that activates or increases the frequency, rate or extent of protein localization to mitochondrion.
Identifier: GO:1903749
Parent terms: is a regulation of protein localization to mitochondrion; is a positive regulation of protein localization
Regulates: positively regulates protein localization to mitochondrion

Genes annotated directly (11):
- Fbxw7 (F-box and WD-40 domain protein 7): involved in, ISO
- Hspa1l (heat shock protein 1-like): involved in, IEA; ISO
- Tomm7 (translocase of outer mitochondrial membrane 7): involved in, IBA; ISO
- Bbc3 (BCL2 binding component 3): acts upstream of or within, IMP (positively regulates positive regulation of protein localization to mitochondrion; has input Bax) PMID:16705087
- Ptpn5 (protein tyrosine phosphatase, non-receptor type 5): involved in, ISO
- Pmaip1 (phorbol-12-myristate-13-acetate-induced protein 1): acts upstream of or within, IMP PMID:12952892
- Adcy10 (adenylate cyclase 10): involved in, ISO
- Tomm70a (translocase of outer mitochondrial membrane 70A): involved in, ISO; IEA
- Sh3glb1 (SH3-domain GRB2-like B1 (endophilin)): acts upstream of or within, IMP (has input Bax) PMID:16227588
- Prkaa1 (protein kinase, AMP-activated, alpha 1 catalytic subunit): involved in, IMP (has input Foxo3; happens during cellular response to glucose starvation) PMID:23283301
- Gsk3a (glycogen synthase kinase 3 alpha): involved in, IEA; ISO
